cell migration
Rattus norvegicus, Gene Ontology annotations

The controlled self-propelled movement of a cell from one site to a destination guided by molecular cues.

Identifier: GO:0016477
Parent terms: is a cell motility
Child terms with annotated genes: ameboidal-type cell migration (130); neuron migration (190); hepatocyte cell migration (1); substrate-dependent cell migration (27); glial cell migration (53); primordial germ cell migration (9); muscle cell migration (32); cell migration in hindbrain (23); hypothalamus cell migration (9); forebrain cell migration (77); cell migration involved in vasculogenesis (5); angioblast cell migration (1); hematopoietic stem cell migration (9); cell migration involved in kidney development (2); endothelial cell migration (79); wound healing, spreading of cells (28); leukocyte migration (233); cell chemotaxis (207); cell migration involved in heart development (18); neuroblast migration (4); lymphoid lineage cell migration (2); sperm migration through the uterotubal junction (1); skeletal muscle satellite cell migration (1); anterior visceral endoderm cell migration (1); pericyte cell migration (1)
Aspect: biological process
Further genes annotated only to more specific terms: 689
Evidence codes: IBA biological aspect of ancestor; IDA direct assay; IEA electronic annotation; IEP expression pattern; IMP mutant phenotype; ISO sequence orthology; ISS sequence or structural similarity; TAS traceable author statement

Genes annotated directly (39):
- Cd44 (CD44 molecule): involved in, IMP PMID:16306150; ISO
- Cdc42bpb (CDC42 binding protein kinase beta): involved in, IMP PMID:18854160; IEA; ISO
- Sirpa (signal-regulatory protein alpha): involved in, IDA PMID:12023387
- Cthrc1 (collagen triple helix repeat containing 1): acts upstream of or within, IMP PMID:15618538 | involved in, IMP PMID:15618538
- Gfra1 (GDNF family receptor alpha 1): involved in, IMP PMID:16906542
- Tmem18 (transmembrane protein 18): involved in, IDA PMID:18559506; ISS; ISO
- Itgav (integrin subunit alpha V): involved in, IMP PMID:16565398; IEA; ISO
- Enpep (glutamyl aminopeptidase): acts upstream of or within, ISO | involved in, ISS
- Mdk (midkine): involved in, IDA PMID:11340082; IEA
- Rhoa (ras homolog family member A): involved in, ISS; IBA; ISO
- Dock5 (dedicator of cytokinesis 5): involved in, IEA; IBA
- Cxcr4 (C-X-C motif chemokine receptor 4): involved in, IMP PMID:15358596; IEA
- Bdkrb1 (bradykinin receptor B1): involved in, IMP PMID:20411591
- Pxn (paxillin): acts upstream of or within, ISO | involved in, ISO
- Cd2ap (CD2-associated protein): acts upstream of or within, ISO | involved in, IMP PMID:15910750; IBA; IEA
- Cxcl12 (C-X-C motif chemokine ligand 12): involved in, TAS PMID:12401342
- Clasp2 (cytoplasmic linker associated protein 2): acts upstream of or within, ISO | involved in, ISO
- Bcar1 (BCAR1 scaffold protein, Cas family member): acts upstream of or within, ISO | involved in, IMP PMID:12011056; ISS; IBA; IEA; 1 more
- Rps6kb1 (ribosomal protein S6 kinase B1): involved in, IEP PMID:16710051
- Rac1 (Rac family small GTPase 1): acts upstream of or within, ISO | involved in, ISO
- Sorl1 (sortilin related receptor 1): involved in, IMP PMID:11956127
- Cd47 (Cd47 molecule): involved in, IDA PMID:12023387
- Lurap1 (leucine rich adaptor protein 1): involved in, IMP PMID:18854160
- Tmigd1 (transmembrane and immunoglobulin domain containing 1): acts upstream of or within, ISO | involved in, IEA
- Podxl (podocalyxin-like): involved in, IEA; ISS; IBA; ISO
- Gdf6 (growth differentiation factor 6): acts upstream of or within positive effect, ISO
- Sh3bp1 (SH3-domain binding protein 1): involved in, IMP PMID:21658605; ISS; ISO
- Cdc42bpa (CDC42 binding protein kinase alpha): involved in, IMP PMID:18854160; ISO
- Dchs1 (dachsous cadherin-related 1): acts upstream of or within, ISO | involved in, IBA; IEA; ISO
- Cd24 (CD24 molecule): involved in, ISO; ISS PMID:16390867
- Asap3 (ArfGAP with SH3 domain, ankyrin repeat and PH domain 3): involved in, IEA; IBA; ISO
- Mmp2 (matrix metallopeptidase 2): involved in, IMP PMID:20371087; IEA; ISO
- Prkci (protein kinase C, iota): involved in, IMP PMID:19885391
- Flt1 (Fms related receptor tyrosine kinase 1): acts upstream of or within, ISO | involved in, ISS; IBA; ISO
- Pdpn (podoplanin): involved in, ISS; IBA; ISO
- Sstr4 (somatostatin receptor 4): involved in, IMP PMID:16534498; IDA PMID:17945410
- Apc (APC regulator of WNT signaling pathway): acts upstream of or within, ISO | involved in, ISS; IBA; ISO
- Wwc1 (WW and C2 domain containing 1): involved in, IMP PMID:19885391; ISO
- Prkcz (protein kinase C, zeta): involved in, IMP PMID:19885391

Genes annotated directly: involved in, IBA (67):
Arpc5l, Carmil3, Cass4, Cdh1, Cdh10, Cdh12, Cdh13, Cdh15, Cdh17, Cdh18, Cdh20, Cdh22, Cdh24, Cdh6, Cdh7, Cdh8, Cdh9, Clec14a, Crk, Crkl, Csf1r, Ctnna1, Ctnna2, Ctnna3, Cttn,
Dock2, Flt3, Flt4, Fscn2, Fscn3, Gpc1, Gpc2, Gpc3, Hcls1, Itgb3, Itgb4, Itgb6, Itgb8, Itgbl1, Lamb2, Lamb3, Lrrc1, Megf9, Mertk, Nckap1, Nde1, Ntn4, Pak2, Pak3, Pik3c2a,
Pik3c2b, Pik3c2g, Pik3ca, Pik3cb, Pik3cd, Rhod, Rhof, Rnh1, Sh3kbp1, Tgfbr3, Tgfbr3l, Tyro3, Usp9x, Vav1, Vinac1, Wwc2, Wwc3

Genes annotated directly: acts upstream of or within, ISO (48):
- Lrp12 (LDL receptor related protein 12)
- Snai2 (snail family transcriptional repressor 2)
- Slc39a13 (solute carrier family 39 member 13)
- Gab2 (GRB2-associated binding protein 2)
- Pbxip1 (PBX homeobox interacting protein 1)
- Hoxa5 (homeo box A5)
- Pten (phosphatase and tensin homolog)
- Dock1 (dedicator of cyto-kinesis 1)
- Errfi1 (ERBB receptor feedback inhibitor 1)
- Cdk5 (cyclin-dependent kinase 5)
- Macf1 (microtubule-actin crosslinking factor 1)
- Prss37 (serine protease 37)
- Itga4 (integrin subunit alpha 4)
- Foxe1 (forkhead box E1)
- Specc1l (sperm antigen with calponin homology and coiled-coil domains 1-like)
- Hes1 (hes family bHLH transcription factor 1)
- Trem1 (triggering receptor expressed on myeloid cells 1)
- Fut8 (fucosyltransferase 8)
- Srgap1 (SLIT-ROBO Rho GTPase activating protein 1)
- Src (SRC proto-oncogene, non-receptor tyrosine kinase)
- Pax3 (paired box 3)
- Pdilt (protein disulfide isomerase-like, testis expressed)
- Abi2 (abl-interactor 2)
- Ankrd11 (ankyrin repeat domain 11)
- Gsk3b (glycogen synthase kinase 3 beta)
- Astn1 (astrotactin 1)
- Nodal (nodal growth differentiation factor)
- Reln (reelin)
- Nrg1 (neuregulin 1)
- Itga7 (integrin subunit alpha 7)
- Gsk3a (glycogen synthase kinase 3 alpha)
- Vegfa (vascular endothelial growth factor A)
- Hhipl1 (HHIP-like 1)
- Mmp14 (matrix metallopeptidase 14)
- Pafah1b1 (platelet-activating factor acetylhydrolase 1b, regulatory subunit 1)
- Wnt5a (Wnt family member 5A)
- Ccn2 (cellular communication network factor 2)
- Tns3 (tensin 3)
- Snai1 (snail family transcriptional repressor 1)
- Prop1 (PROP paired-like homeobox 1)
- Lrp1 (LDL receptor related protein 1)
- Arl15 (ARF like GTPase 15)
- Mcur1 (mitochondrial calcium uniporter regulator 1)
- Fndc3b (fibronectin type III domain containing 3B)
- Nrp1 (neuropilin 1)
- Vav2 (vav guanine nucleotide exchange factor 2)
- Mcu (mitochondrial calcium uniporter)
- Cln3 (CLN3 lysosomal/endosomal transmembrane protein, battenin)

Genes annotated directly: involved in, IEA; ISO (29):
- Adamts12 (ADAM metallopeptidase with thrombospondin type 1 motif, 12)
- Arf4 (ARF GTPase 4)
- Carmil1 (capping protein regulator and myosin 1 linker 1)
- Cep85 (centrosomal protein 85)
- Cul3 (cullin 3)
- Cxcl17 (C-X-C motif chemokine ligand 17)
- Depdc1b (DEP domain containing 1B)
- Emilin1 (elastin microfibril interfacer 1)
- Epha2 (Eph receptor A2)
- Ephb3 (Eph receptor B3)
- Hbegf (heparin-binding EGF-like growth factor)
- Il12b (interleukin 12B)
- Iqgap1 (IQ motif containing GTPase activating protein 1)
- Itgb5 (integrin subunit beta 5)
- Knstrn (kinetochore-localized astrin/SPAG5 binding protein)
- Lama5 (laminin subunit alpha 5)
- Lamc1 (laminin subunit gamma 1)
- Lcp1 (lymphocyte cytosolic protein 1)
- Misp (mitotic spindle positioning)
- Nars1 (asparaginyl-tRNA synthetase 1)
- Nfatc2 (nuclear factor of activated T-cells 2)
- Peak1 (pseudopodium-enriched atypical kinase 1)
- Phldb2 (pleckstrin homology-like domain, family B, member 2)
- Ptk6 (protein tyrosine kinase 6)
- Ptk7 (protein tyrosine kinase 7)
- Sack1d (scaffolding CK1 anchoring protein D)
- Thbs1 (thrombospondin 1)
- Usp33 (ubiquitin specific peptidase 33)
- Usp45 (ubiquitin specific peptidase 45)

Genes annotated directly: acts upstream of or within, ISO | involved in, IBA (16):
- Cd151 (CD151 molecule (Raph blood group))
- Cd248 (CD248 molecule)
- Cdh2 (cadherin 2)
- Coro1a (coronin 1A)
- Coro7 (coronin 7)
- Itgb1 (integrin subunit beta 1)
- Jam3 (junctional adhesion molecule 3)
- Kdr (kinase insert domain receptor)
- Lamb1 (laminin subunit beta 1)
- Nck1 (NCK adaptor protein 1)
- Nck2 (NCK adaptor protein 2)
- Ndel1 (nudE neurodevelopment protein 1-like 1)
- Pak1 (p21 (RAC1) activated kinase 1)
- Syde1 (synapse defective Rho GTPase activating protein 1)
- Syde2 (synapse defective Rho GTPase homolog 2)
- Vav3 (vav guanine nucleotide exchange factor 3)

Genes annotated directly: involved in, ISS; ISO (15):
- Epha3 (Eph receptor A3)
- Erbb4 (erb-b2 receptor tyrosine kinase 4)
- Fgfr4 (fibroblast growth factor receptor 4)
- Golph3 (golgi phosphoprotein 3)
- L1cam (L1 cell adhesion molecule)
- Lima1 (LIM domain and actin binding 1)
- Mas1 (MAS1 proto-oncogene, G protein-coupled receptor)
- Mrgprx1 (MAS related GPR family member X1)
- Olr59 (olfactory receptor 59)
- Phb2 (prohibitin 2)
- Ptprf (protein tyrosine phosphatase, receptor type, F)
- Rab1a (RAB1A, member RAS oncogene family)
- Rhbdf1 (rhomboid 5 homolog 1)
- Shroom2 (shroom family member 2)
- Tgfb2 (transforming growth factor, beta 2)

Genes annotated directly: involved in, IEA (10):
- C5 (complement C5)
- Ccl19 (C-C motif chemokine ligand 19)
- Ccl20 (C-C motif chemokine ligand 20)
- Ephb1 (Eph receptor B1)
- Ephb2 (Eph receptor B2)
- Itga10 (integrin subunit alpha 10)
- Itgb1bp1 (integrin subunit beta 1 binding protein 1)
- Kit (KIT proto-oncogene receptor tyrosine kinase)
- Palld (palladin, cytoskeletal associated protein)
- Pdgfrb (platelet derived growth factor receptor beta)

Genes annotated directly: involved in, ISO (38):
- Adam9 (ADAM metallopeptidase domain 9)
- Ang (angiogenin)
- Atn1 (atrophin 1)
- Avl9 (AVL9 cell migration associated)
- Bambi (BMP and activin membrane-bound inhibitor)
- Brat1 (BRCA1-associated ATM activator 1)
- Ccdc88a (coiled-coil and HOOK domain protein 88A)
- Clasp1 (cytoplasmic linker associated protein 1)
- Col5a1 (collagen type V alpha 1 chain)
- Cul5 (cullin 5)
- Eng (endoglin)
- Fat1 (FAT atypical cadherin 1)
- Fmn2 (formin 2)
- Foxc1 (forkhead box C1)
- Il12a (interleukin 12A)
- Jup (junction plakoglobin)
- Kctd13 (potassium channel tetramerization domain containing 13)
- Mapre1 (microtubule-associated protein, RP/EB family, member 1)
- Mir875 (microRNA 875)
- Mmp9 (matrix metallopeptidase 9)
- Mrgprx2 (MAS related GPR family member X2)
- Myo18a (myosin XVIIIa)
- Nanos1 (nanos C2HC-type zinc finger 1)
- Nox1 (NADPH oxidase 1)
- Ociad2 (OCIA domain containing 2)
- Pdpk1 (3-phosphoinositide dependent protein kinase-1)
- Plcg1 (phospholipase C, gamma 1)
- Prag1 (PEAK1 related kinase activating pseudokinase 1)
- Ptk2 (protein tyrosine kinase 2)
- Ptprk (protein tyrosine phosphatase, receptor type, K)
- Rab40c (Rab40c, member RAS oncogene family)
- Rasgef1a (RasGEF domain family, member 1A)
- Scrib (scribble planar cell polarity protein)
- Six2 (SIX homeobox 2)
- Spata13 (spermatogenesis associated 13)
- Tiam1 (TIAM Rac1 associated GEF 1)
- Vtn (vitronectin)
- Zg16b (zymogen granule protein 16B)

Genes annotated directly: involved in, ISS; IEA; ISO (8):
Adgrg1, Arhgap35, Cd63, Igfbp6, Ppp1r9b, S1pr1, Spdl1, Tnfaip1

Genes annotated directly: involved in, IBA; ISO (8):
- Cdh11 (cadherin 11)
- Pdgfra (platelet derived growth factor receptor alpha)
- Gpc6 (glypican 6)
- Coro1b (coronin 1B)
- Fmnl3 (formin-like 3)
- Fscn1 (fascin actin-bundling protein 1)
- Arpc5 (actin related protein 2/3 complex, subunit 5)
- Prickle1 (prickle planar cell polarity protein 1)
